Organism: Drosophila melanogaster
Source: Alliance of Genome Resources disease annotations
Evidence codes: IEA electronic annotation

Associated genes (1):
- slbo (slow border cells): implicated via orthology, IEA based on CEBPE (Hsa)

Disease: immunodeficiency 108
A primary immunodeficiency disease that is characterized mainly by autoinflammation, often manifest as onset of recurrent episodes of abdominal pain associated with fever and elevated inflammatory markers around adolescence and that has material basis in homozygous mutation in the CEBPE gene on chromosome 14q11.
Identifier: DOID:0061077
Synonyms: IMD108; immunodeficiency-108 with autoinflammation; Pelger-Huet-like anomaly and episodic fever with abdominal pain
Parent terms: is a autosomal recessive disease; is a primary immunodeficiency disease; is a Fever; is a Abdominal Pain; is a leukocyte disease
